Gene set: Cyclic neutropenia
Species: Homo sapiens
Database: Enrichr library Rare Diseases AutoRIF ARCHS4 Predictions
Set type: genes associated with a disease
Resource: https://amp.pharm.mssm.edu/geneshot/

Genes (200):
IRF1, NCF1B, PPP1R18, LILRB4, RIN3, EHD1, CTDSP1, TRAF1, THEMIS2, RPS6KA1, CTSZ, PIK3CD, LITAF, GAK, OGFR, IRF5, FBRS, CCR1, OAS2, SIGLEC9, MYO9B, DENND3, NCF2, FGR, ANXA11,
ARAP1, EMILIN2, CRTC2, MPEG1, SIGLEC1, TYMP, CYTH1, BCL3, GRK2, TBXAS1, CTSS, NCF1, GPSM3, PTAFR, LGALS9, ITGAX, LSP1, RAC2, TYK2, RASSF5, DOK3, SUN2, VSIR, GRAMD1A, CYTH4,
PILRA, HCK, LCP1, ARHGAP45, LAPTM5, LRCH4, UNC13D, ACSL1, ADCY7, CNPY3, GBP2, MYO1F, ARPC1B, TCIRG1, HELZ2, HCLS1, NINJ1, FMNL1, WAS, ADORA2A, ADGRE5, AOAH, TRIM25, APOBR, NCKAP1L,
LILRB2, RAB35, NBEAL2, ADAM8, GRK6, EHBP1L1, STK40, CSF2RB, TOM1, WIPF1, TNIP1, TLR2, TFEB, MYO1G, IL6R, TLN1, MAP2K3, IL10RA, OAZ1, MGAT1, CSK, PLEK, TAP1, NCF4, NLRC5,
SPI1, SHKBP1, MOB3C, NRROS, MAN2B1, HLA-B, NFKB1, CD4, VASP, CYBA, PLCB2, KLF13, RELB, TGFB1, DOCK2, NFKBIE, PARVG, PPP6R1, TNFRSF14, TMEM127, PIK3AP1, MX2, PIK3R5, NADK, AIF1,
NFKB2, LILRB1, SIPA1, FURIN, TLR8, CD68, DHX58, SLC15A3, MCL1, ARHGAP4, GMIP, SH3BP1, RELT, ARHGAP27, SBNO2, C5AR1, PIM3, RNF19B, PPM1M, EML3, ELL, ICAM1, HLA-A, OSCAR, ISY1-RAB43,
EFHD2, PTPN6, ZC3H12A, IL17RA, LYN, MYD88, LILRB3, PTK2B, CCR5, ARHGAP30, CD274, STAT5A, GRN, STAT6, CHST11, GNA15, CORO7, PARP10, LCP2, PLEKHO2, AMPD3, CORO1A, HLA-E, STX11, TICAM1,
CD53, PLEKHO1, APBB1IP, TNFRSF1B, ELF4, ARRB2, FERMT3, ARHGEF2, SQOR, AP5B1, NOD2, STXBP2, RHOG, PRKCD, PRMT2IP, UNC93B1, CEBPB, FCGRT, TNFAIP2, RAPGEF1, ADGRE2, VAV1, MAPKAPK2, SMAP2, GNAI2
